acetylation-dependent protein binding
Macaca mulatta, Gene Ontology annotations

Binding to a protein upon acetylation of the target protein.

Identifier: GO:0140033
Parent terms: is a modification-dependent protein binding
Aspect: molecular function
Evidence codes: IEA electronic annotation

Genes annotated directly (2):
- EP300 (E1A binding protein p300): enables, IEA
- BRD2 (bromodomain containing 2): enables, IEA
